Transcription factor: GLIS3 (GLIS family zinc finger 3)
Species: Homo sapiens
Database: ChEA3, Enrichr query co-occurrence library
Content: the 300 genes that most often appear with the factor in gene lists submitted for enrichment analysis

Co-occurring genes (298):
PXDN, THBS1, DLEC1, SERPINB8, BHLHE40, CD44, SERPINE1, FN1, ABCA1, NAV2, PALLD, EGR1, VCAN, NCOA3, CCN2, DDR2, ADAM12, AURKB, TNC, SERPINE2, MYOF, LRIG1, NFIA, EGFR, TGFBI,
TGFB2, EPAS1, NFIB, PRSS23, COL4A1, ZBTB20, COL4A2, RUNX1, CNTN1, LPP, TGFBR3, LTBP1, SOX9, PTP4A3, EMP1, TIMP3, CYP1B1, TRPS1, SGK1, COL1A1, NRG1, IGFBP3, MYO10, CDKN1A, MEIS2,
HHAT, PCDHB16, MLF2, CRIM1, FOSL2, TNS3, NRP1, ETS1, CCL2, JAG1, IGFBP5, NELL2, LPAR1, FBN1, EBF1, OSMR, PMEPA1, NIBAN1, KCNMA1, CXXC1, CCN1, SULF1, BICC1, COL5A1, COL12A1,
GEM, TEAD1, FNDC3B, ZFHX3, PTGS2, PSD3, AKAP12, FOS, ROBO1, CCDC80, RORA, THSD4, CXCL10, ADAMTS1, SLIT2, ENC1, SULF2, NT5E, CHST11, SMIM29, ARID5B, CREB5, PLOD2, DAB2, PDE4D,
FSTL1, CADM1, PDGFRA, NDRG1, ARL4C, TGM2, LOX, KLF4, GPC6, HOOK2, IER3, LOXL2, SEMA3C, RUNX2, MAML2, AHNAK, FAT1, SAMD4A, GJA1, CDH2, VIM, TCF7L2, DUSP4, WNT5A, ANXA1,
IL1R1, INHBA, COL5A2, FRMD4A, CLU, SLC7A11, PDGFC, ATF3, MAFB, MECOM, TNS1, PLPP3, COL1A2, PRKCA, COL8A1, MYLK, EFNB2, CELSR1, MICAL2, RAB31, PCDH7, HDAC9, DPYSL3, COL3A1, CCND1,
ADGRG1, CADPS2, HEG1, RBMS3, SLIT1, DUSP5, ITGB8, LTBP3, NEDD9, EFNA5, SPARC, NAV1, P3H2, PRRX1, SEMA3A, ITPR2, PAPPA, PHLDB2, RIN2, PCSK5, TINAGL1, TGFBR2, PRKCSH, ALCAM, NR2F2,
GADD45B, BNC2, CAV1, NEDD4L, SORBS2, KIAA1217, LAMA4, SASH1, HTRA1, SIPA1L2, AUTS2, ERRFI1, IGF1R, PLAT, DDIT4, SMAD3, NRCAM, NTRK2, KIF26B, ID3, TENM4, CDK6, CALD1, GATD3, PTPRM,
ADM, EFEMP1, EPHA4, TM4SF1, BCAT1, CDH11, ICAM1, SRGAP1, PLXDC2, MET, ANK1, LIFR, DST, IGFBP7, EPS8, FGFR1, ID4, SORCS2, MCC, PLPPR3, DUSP6, DOCK4, C3, ATXN1, SLC4A4,
FRMD6, EGR2, IRS1, CDH13, PRKG1, ANTXR1, LGALS3, NR4A2, LAMC1, BACH2, PHLDA1, SOCS3, SEMA5A, ITGA6, SORBS1, ANTXR2, FOXP1, PLCE1, JUN, PPARG, MEF2C, GLI3, NCAM1, AHR, NEBL,
BDNF, PIK3R1, PRDM1, MYCBP2, HOOK1, EDN1, PLK2, PLAU, FBN2, MAP1B, PARD3B, GLI2, CDK14, COL6A3, PTPRD, ZEB2, PTX3, AXL, VEGFA, ITGB5, TPM1, SPOCK1, NID1, SLCO3A1, IRS2,
GAS7, ST3GAL1, FILIP1L, ADGRL2, TNFAIP3, TNIK, SYNE1, LMO7, FBXO32, PAPSS2, LHFPL6, SORL1, THBS2, ADAM19, DUSP12, GFRA1, KITLG, AFF3, LIMCH1, ZFP36L1, LAMB1, CXCR4, SOX4
